# Abnormal scrotal rugation

Organism: Homo sapiens
Source: Human Phenotype Ontology gene annotations

Anomaly of the folded ridges (wrinkles) of skin of the scrotum.

Genes with this phenotype in their diseases (4):
- NR5A1 (nuclear receptor subfamily 5 group A member 1): 46,XX ovotesticular difference of sex development (ORPHA:2138, very frequent)
- SOX9 (SRY-box transcription factor 9): 46,XX ovotesticular difference of sex development (ORPHA:2138, very frequent)
- SRY (sex determining region Y): 46,XX ovotesticular difference of sex development (ORPHA:2138, very frequent)
- TOE1 (target of EGR1, exonuclease): Pontocerebellar hypoplasia type 7 (ORPHA:284339, occasional)

Identifier: HP:0012856
Parent terms: is a Abnormal scrotum morphology
